positive regulation of phospholipid biosynthetic process
Homo sapiens, Gene Ontology annotations

Any process that activates or increases the frequency, rate or extent of the chemical reactions and pathways resulting in the formation of phospholipids.

Identifier: GO:0071073
Synonyms: positive regulation of phospholipid anabolism; positive regulation of phospholipid biosynthesis; positive regulation of phospholipid formation; positive regulation of phospholipid synthesis; up regulation of phospholipid biosynthetic process; up-regulation of phospholipid biosynthetic process
Parent terms: is a positive regulation of lipid biosynthetic process; is a regulation of phospholipid biosynthetic process; is a positive regulation of phospholipid metabolic process
Regulates: positively regulates phospholipid biosynthetic process
Child terms with annotated genes: positive regulation of phosphatidylinositol biosynthetic process (3); positive regulation of 1-phosphatidyl-1D-myo-inositol 4,5-bisphosphate biosynthetic process (4); positive regulation of phosphatidic acid biosynthetic process (1); positive regulation of phosphatidylcholine biosynthetic process (3)
Aspect: biological process
Evidence codes: IC inferred by curator; IMP mutant phenotype; TAS traceable author statement

Genes annotated directly (3):
- FABP3 (fatty acid binding protein 3): involved in, IC PMID:3421901
- XBP1 (X-box binding protein 1): involved in, TAS PMID:22013210
- CHP1 (calcineurin like EF-hand protein 1): involved in, IMP PMID:30846317

Further genes annotated to more specific terms (11):
- ACSL3 (acyl-CoA synthetase long chain family member 3)
- CAPN2 (calpain 2)
- DGKH (diacylglycerol kinase eta)
- HTR2A (5-hydroxytryptamine receptor 2A)
- HTR2B (5-hydroxytryptamine receptor 2B)
- HTR2C (5-hydroxytryptamine receptor 2C)
- NR1H4 (nuclear receptor subfamily 1 group H member 4)
- PITPNM1 (phosphatidylinositol transfer protein membrane associated 1)
- PITPNM2 (phosphatidylinositol transfer protein membrane associated 2)
- PLCH2 (phospholipase C eta 2)
- RAB38 (RAB38, member RAS oncogene family)
